Organism: Homo sapiens
Source: DSigDB
Evidence: PubChem bioassay activity

Targets (1):
- ESR1 (estrogen receptor 1): Potency 30.6379 uM

Compound: phorate
